Organism: Homo sapiens
Source: DisGeNET, all sources
Class: Anatomical Abnormality

Score 0.1 to 0.3 (26):
COL7A1, GJB2, KIF11, PEX1, PEX6, PLCD1, UMPS, AIP, TRAF3IP2, EDAR, RAB3GAP1, IL17RA, RAB3GAP2, IFT52, FERMT1, IFT122, WDR35, ZSWIM6, WDR19, CLEC7A, WNT10A, GPR101, IL17RC, IL17F, IFT43,
EDARADD

Disease: Abnormality of nail of toe
UMLS: C3839753
